intrinsic cardiomyopathy
Homo sapiens, GenCC gene-disease validity submissions

Identifier: MONDO:0000591

Genes (2):
- ACTN2 (actinin alpha 2): moderate (autosomal dominant, Laboratory for Molecular Medicine); definitive (autosomal dominant, G2P) PMID:17097056 PMID:20022194
- PLN (phospholamban): definitive (autosomal dominant, ClinGen) PMID:7641356 PMID:8428955; strong (autosomal dominant, PanelApp Australia) PMID:33947203
